# respiratory chain complex I

Organism: Arabidopsis thaliana
Source: Gene Ontology annotations
Aspect: cellular component
Evidence codes: HDA high-throughput direct assay; IBA biological aspect of ancestor; IDA direct assay; IEA electronic annotation

Respiratory chain complex I is an enzyme of the respiratory chain. It consists of several polypeptide chains and is L-shaped, with a horizontal arm lying in the membrane and a vertical arm that projects into the matrix. The electrons of NADH enter the chain at this complex.

Genes annotated directly (69):
- AT5G47570 (NADH dehydrogenase ubiquinone 1 beta subcomplex subunit): part of, HDA PMID:18189341; IDA PMID:20197505; IBA
- AT3G07480 (2Fe-2S ferredoxin-like superfamily protein): part of, IDA PMID:33768254
- AT3G57785 (ESSS subunit of NADH:ubiquinone oxidoreductase (complex I) protein): part of, HDA PMID:18189341; IDA PMID:20197505
- AT5G08670 (ATP synthase alpha/beta family protein): part of, IDA PMID:20197505
- OEP16-3 (Mitochondrial import inner membrane translocase subunit Tim17/Tim22/Tim23 family protein): part of, HDA PMID:18189341
- EMB1467 (NADH-ubiquinone dehydrogenase): part of, IDA PMID:16407270; HDA PMID:18189341; IDA PMID:20197505
- AT2G07786 (miscRNA): part of, HDA PMID:18189341; IDA PMID:20197505; IBA
- AT2G27730 (copper ion binding protein): part of, IDA PMID:16407270; HDA PMID:18189341; IDA PMID:20197505; IBA
- FRO1: part of, HDA PMID:18189341; IBA
- nad6 (NADH dehydrogenase subunit 6): part of, HDA PMID:18189341
- AT1G76200 (NADH dehydrogenase ubiquinone 1 beta subcomplex subunit): part of, HDA PMID:18189341; IDA PMID:20197505; IEA; IBA
- AT2G02510 (NADH dehydrogenase (ubiquinone)s): part of, HDA PMID:18189341; IDA PMID:20197505; IBA; IEA
- mtLPD1 (mitochondrial lipoamide dehydrogenase 1): part of, IDA PMID:20197505; IEA
- AT2G42310 (ESSS subunit of NADH:ubiquinone oxidoreductase (complex I) protein): part of, HDA PMID:18189341; IDA PMID:20197505
- PHB6 (prohibitin 6): part of, HDA PMID:18189341; IDA PMID:20197505
- AT4G02580 (NADH-ubiquinone oxidoreductase 24 kDa subunit): part of, HDA PMID:18189341; IDA PMID:20197505; IBA; IEA
- mtACP2 (mitochondrial acyl carrier protein 2): part of, IDA PMID:33768254
- AT5G14105 (uncharacterized protein): part of, IDA PMID:20197505
- AT5G18800 (Cox19-like CHCH family protein): part of, HDA PMID:18189341; IDA PMID:20197505; IBA; IEA
- GAMMA CA3 (gamma carbonic anhydrase 3): part of, IDA PMID:16407270; HDA PMID:18189341; IDA PMID:20197505; IBA; 1 more
- CI51 (51 kDa subunit of complex I): part of, HDA PMID:18189341; IDA PMID:20197505; IBA; IEA
- AT1G79010 (Alpha-helical ferredoxin): part of, HDA PMID:18189341; IDA PMID:20197505; IBA
- AT2G31490 (neuronal acetylcholine receptor subunit alpha-5): part of, IDA PMID:16407270; HDA PMID:18189341; IDA PMID:20197505
- AT1G67350 (NADH-ubiquinone oxidoreductase): part of, IDA PMID:16407270; HDA PMID:18189341; IDA PMID:20197505
- NAD9: part of, HDA PMID:18189341; IDA PMID:20197505; IBA
- PHB1 (prohibitin 1): part of, HDA PMID:18189341
- AT4G26965 (NADH:ubiquinone oxidoreductase, 17.2kDa subunit): part of, IEA
- AT2G47690 (NADH-ubiquinone oxidoreductase-like protein): part of, IDA PMID:16407270; HDA PMID:18189341; IDA PMID:20197505; IBA
- AT3G18410 (NADH dehydrogenase ubiquinone 1 beta subcomplex subunit 10-B-like protein (Complex I subunit NDUFS6)): part of, IDA PMID:16407270; HDA PMID:18189341; IDA PMID:20197505; IBA; 1 more
- ND5: part of, HDA PMID:18189341; IDA PMID:20197505; IBA
- CIB22 (LYR family of Fe/S cluster biogenesis protein): part of, IDA PMID:16407270; IBA
- PHB7 (prohibitin 7): part of, HDA PMID:18189341
- PHB2 (prohibitin 2): part of, HDA PMID:18189341; IDA PMID:20197505
- MEE4 (GRIM-19 protein): part of, IDA PMID:16407270; HDA PMID:18189341; IBA; IEA
- AT3G06310 (Cox19-like CHCH family protein): part of, HDA PMID:18189341; IDA PMID:20197505; IBA; IEA
- ND1: part of, HDA PMID:18189341; IDA PMID:20197505; IBA
- AT3G12260 (LYR family of Fe/S cluster biogenesis protein): part of, HDA PMID:18189341; IEA; IBA
- AT5G08690 (ATP synthase alpha/beta family protein): part of, IDA PMID:20197505
- AT1G16700 (Alpha-helical ferredoxin): part of, HDA PMID:18189341; IBA
- AT5G52840 (NADH-ubiquinone oxidoreductase-like protein): part of, IDA PMID:16407270; HDA PMID:18189341; IBA
- GAMMA CA1 (gamma carbonic anhydrase 1): part of, IDA PMID:16407270; HDA PMID:18189341; IDA PMID:20197505; IBA; 1 more
- AT3G62790 (NADH-ubiquinone oxidoreductase-like protein): part of, HDA PMID:18189341; IBA
- AT2G02050 (NADH-ubiquinone oxidoreductase B18 subunit): part of, IDA PMID:16407270; HDA PMID:18189341; IDA PMID:20197505; IBA
- AT4G16450 (NADH-ubiquinone oxidoreductase): part of, IDA PMID:16407270; HDA PMID:18189341; IDA PMID:20197505
- GAMMA CA2 (gamma carbonic anhydrase 2): part of, IDA PMID:16407270; HDA PMID:18189341; IDA PMID:20197505; IDA PMID:26889912; 2 more
- AT1G49140 (NADH dehydrogenase ubiquinone 1 beta subcomplex subunit 10-B-like protein (Complex I subunit NDUFS6)): part of, IDA PMID:16407270; HDA PMID:18189341; IDA PMID:20197505; IBA; 1 more
- AT1G14450 (NADH dehydrogenase (ubiquinone)s): part of, IDA PMID:16407270; IBA; IEA
- GAMMA CAL1 (gamma carbonic anhydrase like 1): part of, IDA PMID:16407270; HDA PMID:18189341; IDA PMID:20197505; IBA; 1 more
- PHB4 (prohibitin 4): part of, HDA PMID:18189341
- PHB3 (prohibitin 3): part of, HDA PMID:18189341
- AT4G00585 (uncharacterized protein): part of, IDA PMID:16407270; HDA PMID:18189341; IDA PMID:20197505
- AT5G47890 (NADH-ubiquinone oxidoreductase B8 subunit): part of, HDA PMID:18189341; IBA
- GAMMA CAL2 (gamma carbonic anhydrase-like 2): part of, IDA PMID:16407270; HDA PMID:18189341; IDA PMID:20197505; IBA; 1 more
- AT2G07785 (NADH dehydrogenase family protein): part of, HDA PMID:18189341; IDA PMID:20197505; IBA
- MTACP-1 (mitochondrial acyl carrier protein 1): part of, IDA PMID:33768254
- AT2G33220 (GRIM-19 protein): part of, IDA PMID:16407270; HDA PMID:18189341; IDA PMID:20197505; IBA; 1 more
- AT5G11770 (NADH-ubiquinone oxidoreductase 20 kDa subunit): part of, HDA PMID:18189341; IBA
- nad4 (NADH dehydrogenase subunit 4): part of, HDA PMID:18189341; IDA PMID:20197505; IBA
- AT2G20360 (NAD(P)-binding Rossmann-fold superfamily protein): part of, HDA PMID:18189341
- AT3G03100 (NADH:ubiquinone oxidoreductase, 17.2kDa subunit): part of, HDA PMID:18189341; IEA; IBA
- SHM2 (serine hydroxymethyltransferase 2): part of, IDA PMID:20197505
- AT1G68680 (SH3/FCH domain protein): part of, HDA PMID:18189341
- ND2: part of, HDA PMID:18189341; IDA PMID:20197505; IBA
- nad7 (NADH dehydrogenase subunit 7): part of, HDA PMID:18189341; IDA PMID:20197505; IBA
- mtLPD2 (lipoamide dehydrogenase 2): part of, IDA PMID:20197505; IEA
- AT3G08610 (NADH dehydrogenase ubiquinone 1 alpha subcomplex subunit): part of, HDA PMID:18189341; IDA PMID:20197505; IBA
- AT1G67785 (uncharacterized protein): part of, HDA PMID:18189341
- AT2G07751 (NADH:ubiquinone/plastoquinone oxidoreductase, chain 3 protein): part of, IDA PMID:20197505
- AT4G20150 (excitatory amino acid transporter): part of, HDA PMID:18189341; IDA PMID:20197505

Genes annotated directly: part of, IBA (4):
AT3G03070, AT2G07689, ndhB, ndhK

Identifier: GO:0045271
Synonyms: NADH dehydrogenase (ubiquinone) complex; NADH dehydrogenase complex (ubiquinone); NADH-Q oxidoreductase complex
Parent terms: is a NADH dehydrogenase complex; is a respiratory chain complex; is a transmembrane transporter complex
